regulation of mast cell activation
Mus musculus, Gene Ontology annotations

Any process that modulates the frequency, rate, or extent of mast cell activation.

Identifier: GO:0033003
Parent terms: is a regulation of leukocyte activation
Regulates: regulates mast cell activation
Child terms with annotated genes: negative regulation of mast cell activation (11); positive regulation of mast cell activation (12)
Aspect: biological process
Evidence codes: IMP mutant phenotype; ISO sequence orthology; ISS sequence or structural similarity

Genes annotated directly (4):
- Plscr1 (phospholipid scramblase 1): involved in, ISS; ISO
- Lyn (Lyn proto-oncogene, Src family tyrosine kinase): involved in, IMP PMID:16272347
- Ptpre (protein tyrosine phosphatase receptor type E): involved in, IMP PMID:19508371
- Plscr2 (phospholipid scramblase 2): involved in, ISO

Further genes annotated to more specific terms (23):
- Cd226 (CD226 antigen)
- Cd300a (CD300A molecule)
- Cd300lb (CD300 molecule like family member B)
- Cd300lf (CD300 molecule like family member F)
- Cd84 (CD84 antigen)
- Cftr (CF transmembrane conductance regulator)
- Cnr1 (cannabinoid receptor 1)
- Cnr2 (cannabinoid receptor 2)
- Crlf2 (cytokine receptor-like factor 2)
- Enpp3 (ectonucleotide pyrophosphatase/phosphodiesterase 3)
- Fer (FER tyrosine kinase)
- Havcr1 (hepatitis A virus cellular receptor 1)
- Lilrb4a (leukocyte immunoglobulin-like receptor, subfamily B, member 4A)
- Milr1 (mast cell immunoglobulin like receptor 1)
- Nectin2 (nectin cell adhesion molecule 2)
- Nr4a3 (nuclear receptor subfamily 4, group A, member 3)
- Ptpn6 (protein tyrosine phosphatase, non-receptor type 6)
- Rabgef1 (RAB guanine nucleotide exchange factor (GEF) 1)
- Sphk2 (sphingosine kinase 2)
- Timd2 (T cell immunoglobulin and mucin domain containing 2)
- Timd5 (T cell immunoglobulin and mucin domain containing 5)
- Timd6 (T cell immunoglobulin and mucin domain containing 6)
- Tslp (thymic stromal lymphopoietin)
